Gene set: PMC4442456 F1
Species: Homo sapiens
Database: Enrichr library PFOCR Pathways 2023
Study: PMC4442456
Set type: genes read from a pathway figure of a published paper
Resource: https://pfocr.wikipathways.org/

Genes (13):
ATM CDC25B CDK2 CDKN2A CHEK2 EP300 GADD45A GSK3B HDAC3 HDAC5 SMAD3 SMAD4 YWHAG
